Gene set: PE(24:0/24:0)
Species: Homo sapiens
Database: Harmonizome dataset HMDB Metabolites of Enzymes
Link: http://www.hmdb.ca/metabolites/HMDB09739
Set type: metabolite
Association: protein-metabolite associations by manual literature curation
Measurement: association by literature curation

Genes (42):
ABHD4, ATP10A, ATP10B, ATP10D, ATP11A, ATP11B, ATP11C, ATP8A1, ATP8A2, ATP8B1, ATP8B2, ATP8B3, ATP8B4, ATP9A, CEPT1, NAPEPLD, PEBP1, PEBP4, PEMT, PISD, PLA2G10, PLA2G12B, PLA2G1B, PLA2G2D, PLA2G2E,
PLA2G2F, PLA2G3, PLA2G4A, PLA2G4B, PLA2G5, PLA2G6, PLD1, PLD2, PLD3, PLD4, PLSCR1, PLSCR2, PLSCR3, PLSCR4, PLSCR5, PLTP, SELENOI
